positive regulation of viral entry into host cell
Macaca mulatta, Gene Ontology annotations

Any process that activates or increases the frequency, rate or extent of the introduction of viral entry into the host cell.

Identifier: GO:0046598
Synonyms: positive regulation of viral penetration into host cell
Parent terms: is a regulation of viral entry into host cell; is a positive regulation by symbiont of entry into host; is a positive regulation of viral life cycle
Regulates: positively regulates symbiont entry into host cell
Aspect: biological process
Evidence codes: IEA electronic annotation

Genes annotated directly: involved in, IEA (5):
- FURIN (furin, paired basic amino acid cleaving enzyme)
- P4HB (prolyl 4-hydroxylase subunit beta)
- SMPD1 (sphingomyelin phosphodiesterase 1)
- TMPRSS2 (transmembrane serine protease 2)
- TMPRSS4 (transmembrane serine protease 4)
